Organism: Homo sapiens
Source: Enrichr library DepMap WG CRISPR Screens Sanger CellLines 2019
Set type: genes whose CRISPR knockout reduces the fitness of a cancer cell line
Resource: https://depmap.org/

Genes (522):
WBP4, SEC16A, CNOT2, RAP1A, ATP5MF, CCAR1, NSMCE4A, NT5C3A, PTBP1, C5orf15, ZCWPW2, CETN3, GAR1, IDH3A, GLE1, MYH9, DMRTC1, NOL11, ERI1, CCNB1, HBS1L, FNBP4, WNK1, CHORDC1, ZNF91,
NIPBL, SLF2, PKN2, PGK1, MCPH1, MED8, POLR3D, IPO5, AMD1, TBL1XR1, CBLL1, PA2G4, CHURC1, RPN2, GABPB1, TIGD1, NOP53, NAA38, IDI1, KAT7, CCDC107, HEXIM1, UBE2S, BMPR1A, NFE2L3,
NSMCE1, RPAIN, BRD2, RANBP2, EHMT2, PFDN1, TCERG1, CCNC, SRC, NUP58, VHL, TCF7L2, TUBA3D, TUBB4B, PPP4R2, CDK4, LCE5A, WDR7, EAPP, LST1, IGLON5, H2AZ1, PAF1, CEP85, NSMCE3,
TEAD1, PSMG2, TSEN2, IGF1R, ASF1A, ITGA3, TBC1D10C, NOTCH2NLA, MED1, CEP192, TSC22D2, KRTAP4-7, PRPF39, MGAT1, UBE2H, HUWE1, TGFBR3, PIK3CA, TMSB15A, MTIF2, TLN1, HNRNPM, MPRIP, TLK2, ILK,
E2F1, HNRNPF, SP1, SSR2, RPN1, SLC25A38, MED12, DRD5, TTC7A, TAF5, C1orf87, MIX23, CNOT1, PPP2R2A, TWF1, HNF1B, H4C16, XRCC3, NASP, ZNF486, PRDX3, EGFR, ZNF705D, HIRA, ARF1,
MED16, PIAS1, PFN1, WASF2, RHOA, WDR73, EXOC2, BBS5, UBC, FIS1, TIPARP, COG3, PPP2R5C, KCNJ9, MAP3K2, IMPDH2, UBA6, MLST8, TRPM7, KIF14, DDX11, HDGFL2, IL36R, NHLRC2, USP7,
DDX51, FOSL1, FUBP1, OSBP, HSBP1, CDK12, DDX1, GIGYF2, ELP2, ZBTB2, LRRC37A3, BCAP29, RBM47, RAPGEF1, RIC1, SPRR2G, TUBG2, XRN1, VPS16, TTF1, KRT83, EIF1AY, IRF2BP2, KRAS, BORA,
ZBTB7A, FAM185A, PCDHA8, UGT2A3, EXTL2, NUMA1, IPO7, PRKACA, CNPY2, RSPH9, EIF4G1, G3BP1, RRP36, SFTA2, PRP4K, BUD13, TYMS, TPI1, TTC9C, MRPL17, EXOC5, PIP5K1A, BDP1, EAF1, FERMT1,
ZC3H13, SRSF6, CENPT, SMS, GLTP, INTS12, DHX33, PPP1R14B, PARD6B, EZR, FAM91A1, RALBP1, USP36, NADK, RSRC2, LYRM7, CTNNB1, SFSWAP, STX4, UBIAD1, NAMPT, GAB4, NRBF2, FTSJ3, SURF6,
H2AC4, POLR1G, RBSN, RNASEK, CYFIP1, MYO1G, ING3, EMC3, AP1S2, TLK1, FOXM1, XCL1, KTI12, SDHB, CSTA, SPAG5, PDC, GEMIN2, HIGD2A, PPP6C, SCGB1C1, NSMCE2, ACO2, POC1A, PLEKHG3,
ACTR3, CYB5R4, PGAM1, UBA5, KANSL1, MATR3, ANKRD17, RAP1B, FAM120A2P, POU5F1, MAGED4, ACAP2, EIF4B, SETD2, PRR3, EEF1G, SP3, CNOT6L, SLC38A2, ZZZ3, NCSTN, DDX42, UBE2N, TBCC, FAM168A,
ZFP36L1, LAGE3, PRCC, NXF2, PDCL, CCNT2, UPK3BL1, INTS5, SLC35A2, KAT5, CPD, PELO, PSMG1, BTAF1, HLA-A, EFR3A, NELFE, SART1, ACTR1A, IL18, ZNF273, HSPE1-MOB4, KAT6A, MAP4K3, CTU1,
TAF1D, TRAF7, PSMC5, HAPLN2, RFPL4A, LGALS9, ZFX, VPS53, DNAJB4, SCAP, MAPK1, CHD4, PAXBP1, PTMA, CXADR, MAEA, ZNF574, MMACHC, BAP1, UMPS, MAFF, LCE3D, SPANXA2, FCER1A, MED24,
ULBP2, PCNP, MMGT1, POLR2M, CCDC174, MED19, WDR48, ARHGEF7, MED26, PDCL2, SPTLC1, DPPA3, LSM10, SUPT4H1, CPSF4, MTHFD1, MICOS10, MAU2, YAP1, CUL1, BAK1, TNPO1, VPS54, APH1A, FPGS,
NSUN7, CSNK2A1, NFYA, PDCL3, PARN, TCEAL7, LLPH, DLG5, CCDC86, PUS7, FGFR1OP2, H3C1, LIMS1, GGNBP2, SNRPC, PLA2G10, NISCH, FCGR1A, SUZ12, RNF114, PRB1, SCAF1, KLF3, NFYB, SHOC2,
SNAPIN, CDCA5, RAB6A, CACYBP, DNAJA1, FNTB, BZW1, DOCK5, PPP1CA, KIFBP, SLMAP, CELSR2, SLC44A5, HGS, RSU1, BRPF1, SUMO2, TAF13, FECH, UQCRH, ACTB, CDH1, BCAR1, TFDP1, BRAT1,
PDS5A, ZFC3H1, RAB10, SLC39A10, ZNF559, SIGLEC11, CASTOR3P, NDE1, COX20, SINHCAF, SLC7A1, VCX2, PIK3CB, EMC7, KRTAP5-5, SLC35A3, WDR26, XPOT, FURIN, KRT8, RANBP1, NOC4L, EBPL, NCKAP1, METAP2,
WBP1, YPEL5, H2AB1, TAP1, USP8, JUNB, RRAGC, EP400, FKBP3, H3-3B, COXFA4, TADA2A, UROD, VN1R1, UQCR11, SERINC4, CERS2, PSMD8, SCYL1, RNF4, ODF1, ZNF730, KRT86, SNAP23, SNRNP48,
YEATS4, CTPS1, MED29, EDC4, GML, CSDE1, PPIE, UXS1, INTS10, C6orf89, ANLN, SLC7A5, DDX3X, PPRC1, ENDOG, YWHAE, GFPT1, SRF, SASS6, TFEC, SEC24B, AKTIP, AKIRIN1, CENATAC, STT3A,
TTC19, CAD, SREK1IP1, HIKESHI, SKA3, HMGB3, ITGB1, C3orf38, HSP90B1, SPIN2A, DROSHA, ESCO2, TGIF1, RBM18, METTL15, VTI1B, CMTR1, LIMS4, RRAGA, PIK3C3, BPTF, RGP1, JMJD6, RFC1, SCARF1,
CARM1, CDC25B, VPS35, FBXW10B, MAGOHB, H2BC5, TPTE, ANGPTL3, GET1, PPP2CA, RBM10, ARL4A, ZNF284, SHC1, H2BC21, MARK2, ANKFY1, ELP6, SPTLC2, PSENEN, PFAS, ARPC3

Gene set: Panc 04.03
